Gene set: cyp21a2
Organism: Homo sapiens
Source: Harmonizome dataset GeneRIF Biological Term Annotations
Set type: biological term
Association: gene-biological term associations from literature-supported statements describing functions of genes
Measurement: association by literature curation
cytochrome P450, family 21, subfamily A, polypeptide 2. This gene encodes a member of the cytochrome P450 superfamily of enzymes. The cytochrome P450 proteins are monooxygenases which catalyze many reactions involved in drug metabolism and synthesis of cholesterol, steroids and other lipids. This protein localizes to the endoplasmic reticulum and hydroxylates steroids at the 21 position. Its activity is required for the synthesis of steroid hormones including cortisol and aldosterone. Mutations in this gene cause congenital adrenal hyperplasia. A related pseudogene is located near this gene; gene conversion events involving the functional gene and the pseudogene are thought to account for many cases of steroid 21-hydroxylase deficiency. Two transcript variants encoding different isoforms have been found for this gene. [provided by RefSeq, Jul 2008] (NCBI Entrez Gene Database, 1589)

Genes (9):
- CYP17A1 (cytochrome P450 family 17 subfamily A member 1)
- CYP21A2 (cytochrome P450 family 21 subfamily A member 2)
- CYP21A1P (cytochrome P450 family 21 subfamily A member 1, pseudogene)
- C4B (complement C4B (Chido/Rodgers blood group))
- CYP11B2 (cytochrome P450 family 11 subfamily B member 2)
- AR (androgen receptor)
- CYP3A4 (cytochrome P450 family 3 subfamily A member 4)
- CYP3A5 (cytochrome P450 family 3 subfamily A member 5)
- HSD3B2 (hydroxy-delta-5-steroid dehydrogenase, 3 beta- and steroid delta-isomerase 2)
